# neurotransmitter receptor localization to postsynaptic specialization membrane

Organism: Canis lupus familiaris
Source: Gene Ontology annotations
Aspect: biological process
Evidence codes: IBA biological aspect of ancestor; IEA electronic annotation

A process in which a neurotransmitter is transported to, or maintained in, a location within the membrane adjacent to a postsynaptic specialization (e.g. postsynaptic density).

Genes annotated directly (2):
- NETO2 (neuropilin and tolloid like 2): involved in, IBA
- NETO1 (neuropilin and tolloid like 1): involved in, IBA

Genes annotated directly: involved in, IEA (11):
C1QL2, CACNG3, CACNG2, C1QL3, LHFPL4, ERBB4, VWC2, RAPSN, DLG1, CNIH3, LGI1

Identifier: GO:0099645
Synonyms: neurotransmitter receptor localisation in postsynaptic specialization membrane
Parent terms: is a protein-containing complex localization; is a receptor localization to synapse; is a regulation of postsynaptic membrane neurotransmitter receptor levels; is a protein localization to postsynaptic specialization membrane
